Gene set: PMC5795782-supp Gad.302646.117 Supplemental Table S1.xlsx-Table S1 1-Supplemental Table S1 1 Genes Significantly Downregulated By ARID5B Knockdown ARID5B
Species: Homo sapiens
Database: Enrichr library Rummagene transcription factors
Study: PMC5795782
Set type: gene sets mined from supplementary tables of open-access papers
Resource: https://rummagene.com/

Genes (1164):
ARNT, IMPDH2, MRPL24, TIMM50, ISCU, CDH2, TMED10, UBE3C, JPH1, GSTP1, PALM2AKAP2, DECR1, CADM1, CTC1, TCERG1, TOMM7, XPO7, SULT1A4, RASA3, SLC25A42, SLC17A5, RGS19, TFAP2C, LONRF1, AKR1B1,
ACAA2, CHAC2, SRI, BTBD3, CPT1C, PKP1, TCP1, CCR5, TAF12, TNFRSF10D, EPHX2, GRWD1, CUL4A, POLG, VAMP7, CPVL, NFE2L3, SNRPF, PNPO, PPP2CA, PPP2R1B, NFKBIE, EPB41L1, UGDH, DVL1P1,
AP3S2, BMAL2, RPSA, NOP53, TOMM34, C1S, YBX3, TLR3, PORCN, NOP56, ITK, IDH3B, LAIR1, H3C15, LRRC8B, LPCAT1, DAG1, BCL2A1, SLAMF8, SRPK1, SEPHS1, TMEM97, RFX8, GLTP, TSLIG3C,
FRMD6, JCAD, FBXO4, ASPRV1, MAP6D1, RTCB, PPIL6, KLF15, SENP8, B3GALNT2, SLC4A7, GEMIN7, PEX5L, BLMH, ETS1, TCF12, RFTN1, GJA3, CRK, TMEM183BP, ITGB1, OLA1, PROCR, LGALS9B, RRM2,
SACK1F, GATC, RPL7A, DNPH1, NRIP1, CHAMP1, DAB2IP, MCF2, MRPS10, ABCA1, SLC31A1, PTPRM, NOL11, CTDSPL, CABLES2, HOMEZ, HDGF, MRPL14, SLC14A1, HSPA8, SASH3, SELP, PHF10, MTFR1, KRT1,
COQ8A, VCP, FAS, ABCG1, RIOK1, EMG1, PDSS2, NELFA, TPO, MRTO4, BDH1, BMP4, SELL, PPM1H, PTDSS2, TDRD9, HAUS6, CD93, HIC1, TMEM209, ECM1, LACTB, ENOX2, PCID2, PEX19,
HSF2, SLC39A11, TRAF3IP2, EIF2S3, CFAP68, YRDC, RPL22L1, ECHS1, SOCS2, SRP72, DIXDC1, TIMM23, XPNPEP2, TSEN54, IARS1, STIM1, CAPZA1, DVL1, CABCOCO1, MMAA, TSR1, HCAR1, IL2RG, SCN9A, SLC25A15,
H2AC21, H3C2, DPY30, H4C14, ACSL5, ZMYND19, SPHK1, MRC2, BIN3, SLFN13, CX3CR1, COA5, ANTXR1, SHMT2, ERLIN2, TRIM34, LIG3, ITGA5, CDHR1, HMOX2, SPTLC2, KPNA6, DPEP1, TFAP4, XKR7,
RAB5A, SLC50A1, PLEK, GID8, TTC19, ROCK2, NAAA, JAK3, PPAN-P2RY11, CREBL2, ARHGAP12, TBL1Y, ARMH1, ZFP90, NDUFA12, MRM1, SEC24D, RPL3, RPL10A, ANKFN1, FAT3, ALDH18A1, CPOX, OXLD1, STX2,
ZDHHC15, PPM1F, GNA14, AKAP1, PTPRU, CETN3, TRAP1, H4C16, AK7, USP18, PTPN2, ZNF787, MRPS27, ADA, FKBP4, ISG20L2, GRAP2, EIF4EBP1, UBN1, NCF4, MNDA, TRUB1, PALB2, FYCO1, VEZT,
MYLK, PRKAA1, TMEM183A, DDI2, AARS1, RPL27A, HPS4, WDR82, FYRD1, ZNF395, NKD2, CHD1L, PCYOX1, MAL, LHPP, SYPL1, ENC1, SLC30A7, NCF2, CCNG1, SULT1A2, CYB5R4, RAB33A, TSHR, TOE1,
SRD5A3, CCDC117, CDC25A, UGCG, SH3BP5, BST1, PYGO2, STAU2, IKZF1, APLP2, FPR1, CNOT6, B4GALT5, ARL13B, CCDC47, GFRA1, POU2AF1, VLDLR, UBE2Q2, LEPR, ATP1B3, ALDH1A2, ARHGEF10, H4C5, MINAR1,
RBKS, ACKR3, ARRB1, CCDC121, SRR, PHF5A, KLHL36, TNFRSF10A, RPS3A, SPR, DTL, NME1, MBNL3, DUSP7, PSMF1, GALNT18, DOCK11, GAS2L1, UNC119B, RPL26L1, CCR9, SURF6, IL7R, WDR48, OSBPL5,
TKT, PUS7, SLC35C1, EPHB2, PGBD5, EPB41, MFSD6, TRIT1, PPAN, MCM10, TRPV2, PDZD8, P2RX7, PPFIBP2, NADK2, MDM2, INSIG1, GTF2H3, TMEM192, CHMP7, TRIM65, ZNF521, GLDC, CSGALNACT1, ST8SIA6,
SLC19A1, CCNF, DHTKD1, RAP2B, LMAN1, CCNE1, GPKOW, LDLRAD4, SLC45A3, TCP10L, SLFN5, BLNK, PDIA5, TRPM2, CEP68, H2AC12, MCRIP2, SFMBT2, RBM20, BFAR, NEK6, MYO3B, HOMER1, YES1, JAKMIP1,
GTF2A2, CHFR, CD37, COMT, COQ5, NME4, AMD1, GOLGA5, SNAP25, CDC26, CHD1, CMPK2, AK8, RRP1B, METTL9, TNFSF4, RPL12, SMARCD1, ATP6V1H, MYCBP, PIGT, KCNK5, WDR18, NEK3, ARL4C,
EEF1A1P5, STRN3, RPL27, TAGLN2, PDCD4, MAEA, LAMP3, NR1H3, SULT1A3, PSMB10, PLOD1, MECR, OMA1, MRPS2, ARHGAP5, DCAF4L1, RPS12, MYBL2, ACADS, FARSB, OTOF, RCSD1, PAICS, CD40LG, DNAJC11,
PPIP5K1, UBL3, NOP58, RPS6, AAR2, SLC39A14, GNB3, CTSG, TCEA1, FAF2, RNF145, NOL6, SHQ1, CCDC167, EIF3L, ITGA2, TXNDC5, FANCC, HENMT1, KDM5B, H4C15, NACA, HIP1, RNASEH2A, MRPL36,
HAX1, RIOX2, IL17RA, SGTB, ADIPOR2, UCN, MTO1, WDR12, CEP19, DHRS4L1, H4C2, NABP2, TCP11L2, GLE1, RRP9, ACTR6, CAMKK2, KLHL12, TMEM243, CARM1, POLR2L, RSAD1, CYP2J2, METTL8, SEMG1,
APOL4, EBNA1BP2, DOCK7, GALNT14, CMSS1, NUDT8, AGTRAP, CEACAM21, RELL2, CASP6, TBL1X, BCAT1, PKIA, NTRK3, IRX3, CTSV, CD1D, TNIP1, ST3GAL6, DUSP3, GAMT, FHIP2A, HOXA13, SRPK2, CDC123,
DPH5, ECE2, HSPD1, EIF2S3B, XYLT2, EMC4, NDUFB5, SLC12A2, ME2, KLHL33, CLP1, SULT1A1, ACACA, RPGR, CBX1, PIK3CG, GREB1, TC2N, PRUNE1, FCGR2A, EARS2, CEP128, HMGA1, ACSF2, EIF4B,
LYAR, RPL29, TESPA1, NPM3, H4C6, TMEM186, SULT1B1, WWP1, GPBP1L1, PCDHGA10, LGALS9, MXI1, FBXL22, CRTC3, SPON1, EIF4G1, H4C12, TTL, RNF10, TLE3, SPACA9, SHC4, DHODH, AHCYL1, TBC1D30,
RUVBL1, GNPDA1, MAN2C1, MT1X, RRP7A, ZC4H2, BAG2, MLLT3, TBL2, ETV5, TFRC, AHSP, MCM6, GYG1, SMIM17, BIRC3, PRMT6, RBM44, PRPF19, TGIF1, ANXA1, TRIM14, TMSB10, HOATZ, PYCR3,
BRIX1, PPP1R3B, YWHAE, DNAL1, YJU2, GPR157, TRIP13, RRAS2, CACYBP, UCHL5, TMA16, GRSF1, CTSL, ACSS1, KPNB1, FADS1, RRBP1, MRPL15, TPT1P8, TADA2A, DCK, KCTD6, CHEK1, YARS1, RNF11,
STT3B, TIMM23B, H6PD, BCL11B, TOR1AIP1, PRKCH, SLC8B1, TAF13, ZNF622, TPK1, DYNC2LI1, RTN4RL1, PXMP2, TOR1B, CALR, BPHL, RPL21, DCAF4, PPP4C, KLF3, NACC1, BNIP2, PAFAH2, FAM3C, EIF4A3,
ZNF185, TBC1D5, WDR43, PRX, PPA1, BLVRB, SNX20, HNRNPA3, DNAJB1, GID4, TATDN3, MT2A, ATP5PD, RAP1GAP2, RTRAF, CHORDC1, PFKL, CCR2, APOL1, TPM3, TNFSF10, ATP8B2, H4C1, UBE2G2, ATPSCKMT,
PFAS, NIPSNAP1, EIF3E, FAH, MFAP4, SLC16A9, H4C9, CTSS, SEMG2, KCNK1, GRAMD4, CNOT11, CRIM1, POLR2C, FAM78B, CSRP2, RPL7, SQOR, KRCC1, DEF6, GCNT1, SELPLG, KANK4, GINS3, TNFRSF10C,
MRPL13, CDCA7, SART1, UBA3, YPEL1, PFKP, PRRT4, RIOX1, CD3G, PIGH, EIF1AX, HS3ST3B1, PRPS2, ALDH5A1, RPS29, RGS5, DPH6, FAM120C, USP41P, CCDC9B, MOCS1, FOXK1, MAX, LSM14B, RWDD2B,
BTN1A1, TBC1D9B, SLC16A6, H2AC7, VRK1, ZDHHC4, MIS18A, GM2A, ITGA4, P2RX5, ROCK1, CCM2L, TDG, H4C11, FAM107B, ADM, CDPF1, UAP1L1, NKAP, RPL18, HSP90AB3P, KLHDC2, COQ4, NMB, ISCA1,
VCAN, PRDX1, HSP90AA1, STAT5A, HSPA4, B4GALT2, ARL11, SMARCC1, CFAP263, SFXN1, NFE2L1, TBC1D16, PPIL1, SNTB1, TMEM216, MZB1, SIGMAR1, CD84, PGK1, PFKFB3, TAL1, HAVCR2, IMMP2L, RORC, MTHFD1L,
PYROXD1, SPSB1, SPATA17, MAPKAPK3, PRKG2, AFG1L, ENDOD1, TIMELESS, BID, CD99L2, HSP90AA4P, ABCC1, BCS1L, MOGS, MTLN, CERS4, RAD51, PTTG1IP, BTF3, THUMPD3, RPL22, EFEMP1, CASP3, NEDD4, LDLRAP1,
CCT4, ZNF629, GRPEL1, GPR68, GPN3, RFXANK, IKBIP, CNOT12, LBR, BACE2, H4C8, CELF1, NIF3L1, TTC4, HSP90AB1, LRATD2, KIRREL1, ECRG4, DCUN1D3, SLC15A2, ACTN4, RNF6, COA6, RPL39, STIP1,
PRDM4, MED9, LIMK1, EBPL, DNTT, ABTB3, STAU1, CDK2, KCNA3, SIAE, CALML4, LRP8, TM2D1, TTC7A, MGLL, DNAH6, SIGLEC6, APOL3, TNFRSF8, POLR3D, LIG4, CALM1, ACTG2, XBP1, CZIB,
TPD52, NOTCH2, CILK1, H2BC13, GCAT, CCDC124, HSD17B11, TRAF7, BCCIP, LMO2, PRDX6, LGALS9C, UBE2E2, NRBF2, TMEM35B, RFFL, H2AC8, DESI1, PARL, CCNI, UNC5CL, GYPC, RPL26, SAR1A, H4C4,
ATP9A, SLC22A16, H4C13, CDKL5, MRPL37, ANGPTL2, UBASH3A, SH3BGR, MYO5B, CCT5, ATP5MC2, SLC29A1, DHRS4L2, DLGAP4, MRPL16, AK3, ZCWPW2, ETNK2, FBXW9, RABEP1, FRG1, TPMT, TAF5L, CD38, MYO1A,
PARS2, DYRK3, MAGOHB, COQ3, TTLL1, IFT52, GABRB2, ARID5B, HCK, ACSF3, ELK4, SLA2, PPID, TATDN1, DHRS4, EEF1A1, ETV6, ASPHD1, ZBED3, GBGT1, NCOA1, CAB39L, RPL13A, FRMD4A, SLC7A7,
CAST, SOD1, TNFSF8, NARS2, ERGIC1, LGR6, FSTL1, PVRIG, UNC13B, PLGRKT, GOT2, H3C13, CAPG, POLM, N4BP2L1, GEMIN8, GRB10, ACER1, KYAT1, BORA, BCL9, SQLE, MYO7B, DYM, SLC25A39,
PYHIN1, LMAN2L, HYAL3, ADAMTS1, XRCC6, HDDC3, AMBRA1, TANGO6, FEZ2, RAB11FIP1, ASF1B, IL12RB1, CNIH4, PHB1, SF3B2, CD33, CDV3, IFRD2, CLNS1A, ATPAF1, ARHGAP19, RPS14, WDR54, DGKG, MYH9,
TMEM150C, RAB3IL1, ABLIM2, TRPC6, APRT, UAP1, EEF1B2, ZFYVE21, MANEA, FRMPD4, ME3, DEDD, MGMT, CTSH, SMCO4, DCAF4L2, MEA1, TRAM1, POMGNT1, RPSA2, MRPL17, GRAMD1C, GTF2H1, ZEB1, CPLANE2,
VWA5A, SELENOI, KIF2A, GPA33, GALE, EHD3, ZHX1, TSKU, H2AC4, FGFR1, LGALSL, BCKDHB, H4C3, CAND1, LRRC23, FBXO36, PDZD11, ATF4, PDIA4, RANBP10, CMTM2, TRIM44, PLEKHA3, SCAMP5, SERPINB8,
BTK, FAAH, TBC1D1, AP3S1, FYB1, TINAGL1, BOLA1, WDR31, LAIR2, PIGP, TRDMT1, FHL2, GABPB2, DNAJA1, PRKAR1B, CERS2, MANEAL, IRAG1, COL27A1, ICA1, ERF, FDXACB1, CYRIA, HOXB13, PCK2,
AHSA1, POLR1G, MTOR, SLC4A11, SLC18A2, PTPDC1, AMMECR1, ARRB2, DDX21, DCP2, NES, MVP, SLC7A1, NEIL2, TNFRSF10B, SPIRE1, PLCE1, HSPA9, HSPE1, STC2, CD4, RAB5C, R3HDM2, PHLPP2, SSNA1,
ATP2B1, G3BP1, SPRYD7, LYSMD2, RHOBTB1, ESCO2, FH, RFT1, CLYBL, EPOR, LRRC18, ZDHHC5, NBR1, WDR89, PRDX3, RHBDF2, HTRA2, UBQLN4, ST3GAL5, EIF1AY, DNAJC2, ITPR1, ASS1, RPL4, GDI2,
ENTPD5, ACAD9, CCT3, APOL2, NUCLEOLIN, MAK16, SLC25A40, SERPINH1, RRP7BP, CCT6A, ZNF518B, SLC25A24, BHLHE40, ELOVL6, ANKRD13C, SCD, ZBTB38, CSNK2A2, CLPP, DEDD2, MIPEP, HAUS7, DAZAP2, PIK3CA, PLEKHA4,
TSC22D3, CD5, JADE1, ATP6V1E2, KDM7A, RPL35A, ACO1, SSH1, ACAT1, GNS, KHDRBS3, NRAS, PLCH1, FAR2, EAF2, RAB38, PTPRF, PAG1, ATF6, TPT1, FNIP2, TMEM121B, SLC39A10, UBE4B, RPL38,
PTPN1, CCNJ, OTULINL, HYOU1, ANXA6, AEBP1, FAM117B, CTNNBIP1, KIAA0825, DNPEP, SLC9B1, TPI1, CSTF2, SLFN11, ANAPC16, GNGT2, HSPH1, HDAC1, CLINT1, HNRNPUL1, HSDL1, FRK, GATD1, RTP4, NR3C2,
RFC2, H3C14, FCSK, NMNAT1, NETO2, SLC9B2, DNAJC6, CHCHD4, TTC13, RPL32, PA2G4, TTYH2, ZNF362, EIF2S2
